microRNA set: STAG1
Species: Homo sapiens
Database: miEAA, NPInter mature

microRNAs (50):
- hsa-miR-106a-3p
- hsa-miR-106b-3p
- hsa-miR-128-3p
- hsa-miR-130a-3p
- hsa-miR-149-3p
- hsa-miR-17-3p
- hsa-miR-192-3p
- hsa-miR-20a-3p
- hsa-miR-20b-3p
- hsa-miR-215-5p
- hsa-miR-216a-3p
- hsa-miR-2355-5p
- hsa-miR-23a-3p
- hsa-miR-23b-3p
- hsa-miR-25-3p
- hsa-miR-27a-3p
- hsa-miR-27b-3p
- hsa-miR-300
- hsa-miR-3065-3p
- hsa-miR-3074-3p
- hsa-miR-3121-3p
- hsa-miR-3182
- hsa-miR-34a-3p
- hsa-miR-3681-3p
- hsa-miR-373-3p
- hsa-miR-377-3p
- hsa-miR-381-3p
- hsa-miR-383-5p
- hsa-miR-4255
- hsa-miR-4268
- hsa-miR-4279
- hsa-miR-485-3p
- hsa-miR-495-3p
- hsa-miR-513a-3p
- hsa-miR-519d-3p
- hsa-miR-520g-3p
- hsa-miR-520h
- hsa-miR-526b-3p
- hsa-miR-548d-3p
- hsa-miR-548n
- hsa-miR-548t-5p
- hsa-miR-548x-3p
- hsa-miR-551b-3p
- hsa-miR-570-3p
- hsa-miR-579-3p
- hsa-miR-595
- hsa-miR-7-1-3p
- hsa-miR-7-2-3p
- hsa-miR-877-3p
- hsa-miR-93-3p
